Organism: Homo sapiens
Source: Harmonizome dataset HMDB Metabolites of Enzymes
Set type: metabolite
Association: protein-metabolite associations by manual literature curation
Measurement: association by literature curation

Genes (34):
PNLIPRP2, MTTP, LIPA, APOA1, SLC27A1, PLB1, CETP, LIPG, LIPE, LIPC, LIPF, CPT1A, MGLL, P4HB, MOGAT2, MOGAT1, CD36, LPL, PNLIP, APOB, DGAT2, APOA4, CES1, APOA5, PNLIPRP1,
APOC3, PNPLA4, APOE, CPT1B, CPT2, MOGAT3, PNPLA3, DGAT1, CEL

Set: TG(22:0/20:3n6/18:4(6Z,9Z,12Z,15Z))
Link: http://www.hmdb.ca/metabolites/HMDB46725
